Set: skp1
Organism: Homo sapiens
Source: Harmonizome dataset GeneRIF Biological Term Annotations
Set type: biological term
Association: gene-biological term associations from literature-supported statements describing functions of genes
Measurement: association by literature curation
S-phase kinase-associated protein 1. This gene encodes a component of SCF complexes, which are composed of this protein, cullin 1, a ring-box protein, and one member of the F-box family of proteins. This protein binds directly to the F-box motif found in F-box proteins. SCF complexes are involved in the regulated ubiquitination of specific protein substrates, which targets them for degradation by the proteosome. Specific F-box proteins recognize different target protein(s), and many specific SCF substrates have been identified including regulators of cell cycle progression and development. Studies have also characterized the protein as an RNA polymerase II elongation factor. Alternative splicing of this gene results in two transcript variants. A related pseudogene has been identified on chromosome 7. [provided by RefSeq, Jul 2008] (NCBI Entrez Gene Database, 6500)

Genes (13):
FBXO7, CUL2, SKP1, FBXO25, CUL1, FBXO22, XPO1, SKP2, AKT1, BTRC, PML, FBXO44, ELOC
